ANKRD20A3P (Homo sapiens): relations recorded in curated interaction databases

ANKRD20A3P interacts with RNF123 (BioGRID) [PMID 29676528].